Abnormal Intestinal Epithelium Physiology MP:0014201
Mus musculus, Enrichr library MGI Mammalian Phenotype Level 4 2024

Set type: genes associated with a phenotype
Resource: http://www.informatics.jax.org/

Genes (9):
- Fam3d (FAM3 metabolism regulating signaling molecule D)
- Olfm4 (olfactomedin 4)
- Lgr5 (leucine rich repeat containing G protein coupled receptor 5)
- Gpa33 (glycoprotein A33 transmembrane)
- Btbd8 (BTB domain containing 8)
- Arhgap17 (Rho GTPase activating protein 17)
- Habp4 (hyaluronic acid binding protein 4)
- Inava (innate immunity activator)
- Mex3a (mex3 RNA binding family member A)
